Disease: muscle tissue disease
Species: Caenorhabditis elegans
Database: Alliance of Genome Resources disease annotations
Description: A muscular disease located in the muscle tissue.
Identifier: DOID:66
Synonyms: muscle tissue disorder
Parent terms: is a muscular disease
Child terms with annotated genes: distal arthrogryposis (29); 3-methylcrotonyl-CoA carboxylase deficiency (2); sinoatrial node disease (13); myostatin-related muscle hypertrophy (1); myopathy (308); malignant hyperthermia (9); Muscle Tissue Neoplasms (72); atrophic muscular disease (6); gas gangrene (1)
Further genes annotated only to more specific terms: 388
Evidence codes: IEA electronic annotation

Associated genes (7):
- ifc-1 (Intermediate filament protein ifc-1): implicated via orthology, IEA based on lmna (Dre)
- ifa-3 (Intermediate filament protein ifa-3): implicated via orthology, IEA based on lmna (Dre)
- lmn-1 (Lamin-1): implicated via orthology, IEA based on lmna (Dre)
- ifa-4 (Intermediate filament protein ifa-4): implicated via orthology, IEA based on lmna (Dre)
- mua-6 (Intermediate filament protein ifa-2): implicated via orthology, IEA based on lmna (Dre)
- ifa-1 (Intermediate filament protein A;Intermediate filament protein ifa-1): implicated via orthology, IEA based on lmna (Dre)
- ifb-2 (Intermediate filament protein ifb-2): implicated via orthology, IEA based on lmna (Dre)
